Gene set: Cochlear_ganglion
Species: Homo sapiens
Database: Enrichr library Jensen TISSUES
Set type: genes or proteins expressed in a tissue or cell type
Resource: http://tissues.jensenlab.org/

Genes (13):
ATP2B2, CLRN1, DONSON, EFR3A, ENTPD6, ENTPD8, GIPC3, GJB2, NOX3, OTOF, PJVK, SGCB, TMPRSS3
